# CUL1

Organism: Homo sapiens
Source: Harmonizome dataset NURSA Protein-Protein Interactions
Set type: interacting protein
Association: protein-protein associations by co-occurrence of proteins in complexes recovered using IP-MS
Measurement: protein complex by immuno-precipitation followed by mass spectrometry

cullin 1.  (NCBI Entrez Gene Database, 8454)

Genes (11):
SKP1, SKP2, GSTP1, CDK5, PSMF1, CAPRIN1, ACTBL2, LIMK1, DIAPH1, USP10, FBXO11

Link: http://www.ncbi.nlm.nih.gov/gene/8454
